# Leukocytes, Heart

Organism: Homo sapiens
Source: singleCellBase
Tissue: Heart

Markers, PMID 33149301 (1):
- PTPRC (protein tyrosine phosphatase receptor type C)

Papers: Paracrine signalling by cardiac calcitonin controls atrial fibrogenesis and arrhythmia
